Ovarian failure
Homo sapiens, Enrichr library DisGeNET

Set type: genes associated with a disease
Resource: https://www.disgenet.org

Genes (38):
- AARS2 (alanyl-tRNA synthetase 2, mitochondrial)
- AHR (aryl hydrocarbon receptor)
- AIRE (autoimmune regulator)
- AMH (anti-Mullerian hormone)
- BMP15 (bone morphogenetic protein 15)
- BRD2 (bromodomain containing 2)
- COMT (catechol-O-methyltransferase)
- CPEB1 (cytoplasmic polyadenylation element binding protein 1)
- DAXX (death domain associated protein)
- DIAPH2 (diaphanous related formin 2)
- EIF2B1 (eukaryotic translation initiation factor 2B subunit alpha)
- EIF2B2 (eukaryotic translation initiation factor 2B subunit beta)
- EIF2B4 (eukaryotic translation initiation factor 2B subunit delta)
- EIF2S2 (eukaryotic translation initiation factor 2 subunit beta)
- EXOSC7 (exosome component 7)
- FMR1 (fragile X messenger ribonucleoprotein 1)
- FOXL2 (forkhead box L2)
- FOXO3 (forkhead box O3)
- FSHR (follicle stimulating hormone receptor)
- GALT (galactose-1-phosphate uridylyltransferase)
- GDF9 (growth differentiation factor 9)
- GNRH1 (gonadotropin releasing hormone 1)
- INHA (inhibin subunit alpha)
- IRF2BPL (interferon regulatory factor 2 binding protein like)
- KISS1 (KiSS-1 metastasis suppressor)
- MCM8 (minichromosome maintenance 8 homologous recombination repair factor)
- MCM9 (minichromosome maintenance 9 homologous recombination repair factor)
- NANOS3 (nanos C2HC-type zinc finger 3)
- NR5A1 (nuclear receptor subfamily 5 group A member 1)
- POF1B (POF1B actin binding protein)
- PTTG1 (PTTG1 regulator of sister chromatid separation, securin)
- SALL4 (spalt like transcription factor 4)
- SETX (senataxin)
- SMAD1 (SMAD family member 1)
- SOHLH2 (spermatogenesis and oogenesis specific basic helix-loop-helix 2)
- SYCE1 (synaptonemal complex central element protein 1)
- TGFBR3 (transforming growth factor beta receptor 3)
- USP9X (ubiquitin specific peptidase 9 X-linked)
